CYP26A1 (Homo sapiens): relations recorded in MSigDB transcription factor motif sets

CYP26A1 has its expression controlled by ESR1; FOXJ1; FOXO4; HNF1A; LMO2; MAZ; MTF1; MYOD1; MYOG; PITX2; SRY; STAT5A; STAT5B; TCF3; VDR; ZBTB14; ZIC1; ZIC2; ZIC3.